GO term: spinal cord motor neuron cell fate specification
Species: Rattus norvegicus
Database: Gene Ontology annotations
Description: The process in which a cell becomes capable of differentiating autonomously into a motor neuron in an environment that is neutral with respect to the developmental pathway.
Identifier: GO:0021520
Parent terms: is a neuron fate specification; part of spinal cord motor neuron differentiation
Child terms with annotated genes: smoothened signaling pathway involved in spinal cord motor neuron cell fate specification (1)
Aspect: biological process
Evidence codes: IBA biological aspect of ancestor; IEA electronic annotation; ISO sequence orthology

Genes annotated directly (2):
- Lmo4 (LIM domain only 4): involved in, ISO
- Mnx1 (motor neuron and pancreas homeobox 1): acts upstream of or within, ISO | involved in, IEA; IBA; ISO

Genes annotated directly: acts upstream of or within, ISO (6):
Hoxc10, Hoxd10, Isl1, Isl2, Lhx3, Olig3

Further genes annotated to more specific terms (1):
Gli2
